motor neuron apoptotic process
Canis lupus familiaris, Gene Ontology annotations

Any apoptotic process in a motor neuron, an efferent neuron that passes from the central nervous system or a ganglion toward or to a muscle and conducts an impulse that causes movement.

Identifier: GO:0097049
Synonyms: motoneuron apoptosis
Parent terms: is a neuron apoptotic process
Aspect: biological process
Evidence codes: IEA electronic annotation

Genes annotated directly: involved in, IEA (4):
- ATF2 (activating transcription factor 2)
- FAS (Fas cell surface death receptor)
- NR3C1 (nuclear receptor subfamily 3 group C member 1)
- VPS54 (VPS54 subunit of GARP complex)
